# S-adenosylmethionine metabolic process

Organism: Xenopus tropicalis
Source: Gene Ontology annotations
Aspect: biological process
Evidence codes: IBA biological aspect of ancestor

The chemical reactions and pathways involving S-adenosylmethionine, S-(5'-adenosyl)-L-methionine, an important intermediate in one-carbon metabolism.

Genes annotated directly (1):
- gnmt (glycine N-methyltransferase): involved in, IBA

Further genes annotated to more specific terms (10):
ahcy, mat1a, adi1, apip, ahcyl2, mat2b, mri1, enoph1, mat2a, mtap

Identifier: GO:0046500
Synonyms: S-adenosyl methionine metabolic process; S-adenosyl methionine metabolism; S-adenosylmethionine metabolism; SAM metabolic process
Parent terms: is a sulfur compound metabolic process
Child terms with annotated genes: S-adenosylmethionine biosynthetic process (3); L-methionine cycle (7)
